Compounds and their targets, DGIdb
Organism: Homo sapiens

Azetidine urea derivative 2: FAAH (TTD)
Benzoxazole derivative 1: FAAH (TTD)
Boronic acid derivative 1: FAAH (TTD)
Boronic acid derivative 4: FAAH (TTD)
Boronic acid derivative 5: FAAH (TTD)
Boronic acid derivative 6: FAAH (TTD)
Enol carbamate derivative 1: FAAH (TTD)
Isoxazoline derivative 4: FAAH (TTD)
Ketoheterocycle derivative 3: FAAH (TTD)
Ketoheterocycle derivative 4: FAAH (TTD)
Tetrazolyl urea derivative 1: FAAH (TTD)
Aryl urea derivative 1: FAAH (TTD)
Aryl urea derivative 2: FAAH (TTD)
Azetidine urea derivative 3: FAAH (TTD)
Azole derivative 2: FAAH (TTD)
Azole derivative 4: FAAH (TTD)
Benzyl pyrrolyloxoacetamide derivative 2: FAAH (TTD)
SSR411298: FAAH (TTD)
Carbamate derivative 6: FAAH (TTD)
Carbamate derivative 8: FAAH (TTD)
Heteroaryl-substituted urea derivative 1: FAAH (TTD)
Imidazolyl urea derivative 1: FAAH (TTD)
Isoxazoline derivative 1: FAAH (TTD)
Isoxazoline derivative 3: FAAH (TTD)
N-alkyl-4-oxazolecar boxamide derivative 1: FAAH (TTD)
N-alkyl-4-oxazolecar boxamide derivative 2: FAAH (TTD)
Spirocyclic diamine urea derivative 2: FAAH (TTD)
Tetra-hydro-naphthalene derivative 1: FAAH (TTD)
Tetra-hydro-naphthalene derivative 2: FAAH (TTD)
Tetra-substituted urea derivative 1: FAAH (TTD)
Tetra-substituted urea derivative 2: FAAH (TTD)
Piperazine carbamic compound 1: FAAH (TTD); ABHD6 (TTD); MGLL (TTD)
Piperazine carbamic compound 2: FAAH (TTD); ABHD6 (TTD); MGLL (TTD)
PMID29053063-Compound-11d: FAAH (TTD); ABHD6 (TTD); MGLL (TTD)
Pyrazole derivative 80: FAAH (TTD); ABHD6 (TTD); MGLL (TTD)
Pyrazole derivative 81: FAAH (TTD); ABHD6 (TTD); MGLL (TTD)
Pyrazole derivative 82: FAAH (TTD); ABHD6 (TTD); MGLL (TTD)
Carbamate derivative 9: FAAH (TTD); MGLL (TTD)
PMID29053063-Compound-14: FAAH (TTD); MGLL (TTD)
Carbamate derivative 17: FAAH (TTD); MGLL (TTD)
